Organism: Mus musculus
Source: miEAA, NPInter mature

microRNAs (1):
- mmu-miR-154-5p

microRNA set: NONMMUG013853
